myelencephalon
Homo sapiens, Harmonizome dataset TISSUES Experimental Tissue Protein Expression Evidence Scores

The posterior part of the developing vertebrate hindbrain or the corresponding part of the adult brain composed of the medulla oblongata. (BRENDA Tissue and Enzyme Source Ontology, BTO_0000758)

Set type: tissue
Association: protein-tissue associations by integrating evidence from experimental studies
Measurement: association by data aggregation

Genes (46):
TPT1, CLU, RTN3, RTN4, MDH1, NME7, NUP210L, EML6, SNAP25, RPL32, RPL41, CRYAB, RPS15, CNP, USP48, HSP90AA1, NGRN, SPARCL1, STXBP1, TMSB4XP8, EIF4A2, RPS18, RPL34, PLP1, TMSB4X,
RPS29, RPS23, RPS24, RPL37A, BASP1, TUBA1A, BEX3, CALM1, COX6A1, MBP, RPL9, DPYSL2, NRGN, UBC, UBB, TMSB10, CHN1, APOD, FTH1, QDPR, CALM2
